# epha1

Organism: Homo sapiens
Source: Harmonizome dataset GeneRIF Biological Term Annotations
Set type: biological term
Association: gene-biological term associations from literature-supported statements describing functions of genes
Measurement: association by literature curation

EPH receptor A1. This gene belongs to the ephrin receptor subfamily of the protein-tyrosine kinase family. EPH and EPH-related receptors have been implicated in mediating developmental events, particularly in the nervous system. Receptors in the EPH subfamily typically have a single kinase domain and an extracellular region containing a Cys-rich domain and 2 fibronectin type III repeats. The ephrin receptors are divided into 2 groups based on the similarity of their extracellular domain sequences and their affinities for binding ephrin-A and ephrin-B ligands. This gene is expressed in some human cancer cell lines and has been implicated in carcinogenesis. [provided by RefSeq, Jul 2008] (NCBI Entrez Gene Database, 2041)

Genes (7):
- MS4A6E (membrane spanning 4-domains A6E)
- EPHA1 (EPH receptor A1)
- ILK (integrin linked kinase)
- CD2AP (CD2 associated protein)
- EPHB2 (EPH receptor B2)
- MS4A4A (membrane spanning 4-domains A4A)
- CD33 (CD33 molecule)
